Compound: PD128947
Species: Homo sapiens
Database: Probes & Drugs

Targets (4):
- PKN1 (protein kinase N1): biochemical pActivity 6.0
- PKN2 (protein kinase N2): biochemical pActivity 6.0
- ROCK1 (Rho associated coiled-coil containing protein kinase 1): biochemical pActivity 7.41
- ROCK2 (Rho associated coiled-coil containing protein kinase 2): biochemical pActivity 7.85
